# system development

Organism: Caenorhabditis elegans
Source: Gene Ontology annotations
Aspect: biological process
Further genes annotated only to more specific terms: 509
Evidence codes: IEA electronic annotation

The process whose specific outcome is the progression of an organismal system over time, from its formation to the mature structure. A system is a regularly interacting or interdependent group of organs or tissues that work together to carry out a given biological process.

Genes annotated directly: involved in, IEA (21):
dcr-1, dex-1, dig-1, dyf-11, F14B4.1, grd-2, lin-29, lin-48, mab-9, ptp-3, qua-1, sma-3, smp-1, swsn-4, unc-52, vab-3, wrt-1, wrt-4, wrt-6, wrt-8, wts-1

Identifier: GO:0048731
Parent terms: is a anatomical structure development; part of multicellular organism development
Child terms with annotated genes: nervous system development (351); central nervous system development (27); sensory system development (4); digestive system development (86); reproductive system development (134); circulatory system development (1)
